isthmic part of mesencephalic trigeminal nucleus
Mus musculus, Enrichr library Allen Brain Atlas

Set type: genes expressed above or below the brain average in a brain structure
Resource: http://www.brain-map.org/

Up-regulated or higher (301):
Acadl, Acly, Aida, Aloxe3, Amigo2, Amigo3, Angptl3, Ap3s2, Apeh, Arap3, Arhgef15, Arl10, Armcx6, Asl, Atp11a, Awat2, Batf, Baz2b, Bcam, Bcap31, Bche, Bnc2, Btnl9, C10ORF76, C1ORF112,
C21ORF2, C21ORF91, C5ORF15, C8g, C9ORF89, Calcb, Calcr, Capg, Carmil3, Casq1, Casq2, Cbfb, Ccdc51, Cd151, Cd83, Cdc7, Cdkl1, Chat, Chst8, Cib2, Cidec, Cldn16, Clec16a, Coasy, Col1a2,
Copg2, Crygb, Crygn, Ctps2, Cubn, Cygb, Cyth3, Cyth4, Dbh, Dgcr2, Dguok, Dnhd1, Dnpep, Dop1a, Drd5, E4f1, Ebf4, Ece2, Edn3, Eea1, Eef1e1, Efna2, Egflam, En1, Enpp4,
Ephb1, Exd1, Eya3, Fam120c, Fanca, Fchsd2, Fcrl5, Fen1, Fgfr1, Fignl1, Flt3l, Flywch2, Foxj3, Fstl5, Fyttd1, Gabrq, Gadd45gip1, Galm, Gdpd2, Ghdc, Ghsr, Glrx3, Gnai2, Gpc5, Gpr139,
Gsdme, Gtf3c6, Gtse1, Haus4, Hcrtr1, Heatr5a, Hectd3, Hexim2, Hjurp, Hmgcll1, Hnf1a, Hnf4g, Hoxa6, Hpse, Hsdl1, Igdcc4, Igsf10, Il12a, Insc, Irx4, Isl1, Itga8, Itpkb, Jag2, Jak1,
Kank4, Kcnb2, Kcnj1, Kcnk5, Kctd4, KIAA0430, KIAA1024L, Klhl14, Klk10, Klk14, Krt14, Larp4, Lilrb4a, Lims1, Lpcat2, Lrguk, Lrrc10b, Lrrc24, Lrrtm2, Lsm5, Mageb5, Maoa, Map3k2, Marchf8, Mavs,
Mcam, Mecp2, Mmp27, Mnx1, Msn, Mybphl, Mycbp, Myo1e, Nbeal2, Ncam1, Ndufaf2, Nenf, Ngfr, Nhej1, Nme2, Npas1, Nsmaf, Nt5c1a, Nup37, Nynrin, Oprl1, Osgin2, Ovgp1, P2ry13, Pabir2,
Pafah1b3, Paip2b, Pak4, Panx1, Parvb, Pax5, Pcbd1, Pdcd6ip, Pdcl2, Pdcl3, Peg10, Peg3, Pex6, Pgm1, Phf1, Phkg2, Phlpp2, Pik3c2a, Plce1, Plcxd3, Plxna1, Pnck, Rpa2, Polr2m, Ppef1,
Ppil3, Ppl, Ppm1j, Prdm16, Prmt2, Ptger2, Ptgr2, Ptov1, Ptx3, Rab9b, Rac3, Ralyl, Rbm4, Rbms3, Rbpj, Rdm1, Rgs17, Rimklb, Rnd1, RNF113A, Rpgrip1l, Rps18, Rps20, RPS4Y1, Rraga,
Rtkn2, Rundc3b, Rwdd2a, S100a13, S100a9, Sall1, Samhd1, Sarnp, Sc5d, Scgn, Scrt2, Sec23a, Sec24b, Sfxn4, Sgcg, Slc10a4, Slc18a2, Slc18a3, Slc22a5, Slc35e3, Slc4a9, Slc6a2, Slc7a6, Slc7a7, Smad9,
Snapc5, Sncg, Sod1, Sp1, Spaca3, Spag11b, Specc1l, Stbd1, Stk24, Styxl2, Tacr1, Tacr2, Taf4, Taf5, TAS2R60, Tbkbp1, Tcp11x2, Tmem117, Tmem19, Tmem41a, Tmx1, Tmx4, Trappc4, Trpv6, Tsen15,
Tsr2, Ttc16, Ttc23l, Ttc9c, Ttll10, Tuft1, Txnrd1, Tyr, Tysnd1, Ubfd1, Ubr4, Ugt1a6a, Ugt2a2, Usp9x, Vma12, Washc4, Wdpcp, Wdr59, Wnt2, Wnt4, Yipf2, Zfp423, Zfp526, Zfp618, ZNF483,
ZNF688

Down-regulated or lower (300):
A4galt, Aadac, Abca12, Acmsd, Acss1, Acvr1c, Adam21, Adamts18, ADH1C, Adi1, Adm, Alg3, Alg9, Alpi, Alpk3, Alppl2, Angpt2, Ankrd22, Ankrd34a, Ano2, Anxa13, Ap4m1, Arg1, Arl14, Arl15,
Artn, Arx, Ascl2, Atad2, Atp10b, Aup1, B3gnt3, Bcl7c, Bhmt, Bnip2, Btg3, C10ORF62, C11ORF24, C12ORF60, C14ORF79, C19ORF25, C1qtnf7, C1QTNF9B, C2, C2ORF88, C4ORF17, C6ORF15, C9ORF40, Cabp2, Calr3,
Carm1, Casp8ap2, Ccn4, Ccnb1, Ccnj, Ccs, Cd86, Cfap52, Ciao3, Cimap1c, Cinp, Cldn18, Cldn22, Cldn6, Cnga1, Cnmd, Col22a1, Col4a4, Cop1, Cox16, Cpa1, Cpa3, Cstf2t, Ctsk, Cuzd1,
Cxcl17, CYP3A5, D2hgdh, Dennd10, Dhfr, Dmbt1, Dnajb11, Dnase2a, Dph3, Dpm3, Ebp, Eddm3b, Eefsec, Eepd1, Efcab6, Efcab7, Egr4, Eif2ak1, Eif4ebp2, Epcam, Epsti1, Farp2, Fbp2, Fbxo6, Fcgr2b,
Fgl1, Foxg1, Foxr1, Fxyd1, Galc, Gbp5, Gbp7, Gdf2, Gnrhr, Gp6, Gpr15, Gpr35, Gprasp3, Gpx8, Grap2, Grhpr, Gzma, Habp2, Hacd4, Hao2, Haus1, Hmgb4, Hoxa7, Hrh4, Hs1bp3,
Hscb, Hsd17b2, Hsd3b7, Htr3a, Il18, Il2rb, Il34, Il6ra, Inhbc, Inmt, Isx, Jam2, Jmjd8, Klhl3, Kmo, Knl1, Krt15, Krt8, Krt84, Krtcap2, Lair1, Lbr, Lcn6, Ldoc1, Lipn,
Lmbrd1, Lrp10, Magt1, Mapk1ip1l, Mb, Mbl2, Mcm3, Med6, Mfsd2b, Mgst1, Mmp11, Mmp21, Mmrn1, Mgat1, Mogat2, Morc1, Mpg, Mpzl2, Mpzl3, Myl12b, Myom3, Naa16, Naa20, Nat8, Nemp1,
Neurl2, Nfu1, Nop16, Npbwr1, Nrarp, Nsun6, Nt5c, Nt5e, Nup133, Nup155, Nupr1, Olah, OR1L6, Or2t1, OR2T8, OR4C45, Or4d5, Or52i2, Or56a3, Or8d4, Or9q1, Otoa, Otor, Pard6g, Pdc,
Pdia2, Pdik1l, Peli1, Pex11a, Pgk2, Pgm2, Phf7, Pigw, Pkd1l2, Pkn2, Pla2g3, Plb1, Plek, Plin4, Polr3f, Ppp1r3b, Prdm14, Prdm9, Prrx1, Prss41, Ptges3l, Ptpn18, Rad51ap1, Rcc1l, Reg3g,
Rfc4, Rmnd5b, Rnf144b, Rnf185, Rnf2, Rpl3l, Rpp40, Rspo3, Rtn4rl1, Sack1e, Sec63, Sectm1b, Sema4c, Serp1, Sfxn2, Sh3yl1, Shmt1, Slc14a2, Slc25a32, Slc44a3, Slc5a9, Slc6a6, Lat2, Smtnl2, Smurf2,
Sod3, Spata1, Spmap2l, Sptlc3, Srpk3, Sspn, Stk3, Stxbp2, Surf6, Svbp, Syde2, Taf7l, Tagln2, Tap2, Tapbpl, Tdo2, Tex22, Tex28, Tlr6, Tmc2, Tmem181a, Tmem79, Tnfaip2, Tram2, Trat1,
Trib3, Trpc7, Trpm6, Trpv2, TTC30A, Twf2, Ube2t, Ubqlnl, Ubtd2, UGT1A3, UGT2B28, Vma22, Vps13c, Vps16, Yap1, Zbtb33, Zdhhc12, Zdhhc4, Zdhhc6, Zfp354a, Zfp691, Zfp697, Zfpl1, ZNF613, Zxdc
